Organism: Homo sapiens
Source: DSigDB
Evidence: ChEMBL activity

Targets (1):
- F2RL1 (F2R like trypsin receptor 1)

Compound: roxithromycin
